Organism: Homo sapiens
Source: Harmonizome dataset DisGeNET Gene-Disease Associations
Set type: disease
Association: gene-disease associations curated from genetic association studies
Measurement: genetic association by data aggregation from genome-wide association and other genetic association studies

Genes (9):
- ACE (angiotensin I converting enzyme)
- AGT (angiotensinogen)
- AGTR1 (angiotensin II receptor type 1)
- CEP55 (centrosomal protein 55)
- FGF20 (fibroblast growth factor 20)
- ITGA8 (integrin subunit alpha 8)
- NPHP3 (nephrocystin 3)
- PKHD1 (PKHD1 ciliary IPT domain containing fibrocystin/polyductin)
- REN (renin)

Gene set: Potter'S Facies
Link: https://www.disgenet.org/browser/0/1/0/C0266619
